GO term: protein desumoylation
Species: Sus scrofa
Database: Gene Ontology annotations
Description: The process in which a SUMO protein (small ubiquitin-related modifier) is cleaved from its target protein.
Identifier: GO:0016926
Synonyms: desumoylation; protein desumolation
Parent terms: is a peptidyl-lysine modification; is a protein modification by small protein removal
Aspect: biological process
Evidence codes: IBA biological aspect of ancestor; IEA electronic annotation

Genes annotated directly (4):
- HINT1 (histidine triad nucleotide binding protein 1): involved in, IEA
- SENP2 (SUMO specific peptidase 2): involved in, IBA
- DESI1 (desumoylating isopeptidase 1): involved in, IEA
- SENP5 (SUMO specific peptidase 5): involved in, IBA

Genes annotated directly: involved in, IBA; IEA (5):
- SENP1 (SUMO specific peptidase 1)
- SENP3 (SUMO specific peptidase 3)
- SENP6 (SUMO specific peptidase 6)
- SENP7 (SUMO specific peptidase 7)
- USPL1 (ubiquitin specific peptidase like 1)
